NDUFAF1
Homo sapiens, Enrichr library BioPlex 2017

Set type: proteins that physically interact with the named protein or belong to its complex
Resource: http://bioplex.hms.harvard.edu/

Genes (22):
LPAR1 B3GNT1 TMEM126B TIMMDC1 NDUFA13 ECSIT NDUFB11 NDUFS3 OCLN C3AR1 NDUFA8 PPP2R2D NDUFS7 NDUFB5 IPPK RETREG3 MARVELD2 FAS ACAD9 GRPR GPR21 ASPH
